Factor: NAB2 (NGFI-A binding protein 2)
Species: Homo sapiens
Database: GTRD 20.06
Method: at least one ChIP-seq meta-cluster of the factor in the promoter, -1000 to +100 bp from the transcription start site

Bound genes (1634):
ANXA7, VAV1, GRAMD1A, DLG4, PRPSAP2, NINJ1, MADCAM1, PIAS1, KDM2A, CORO1B, TMEM52, SH3GL1, FBRSL1, ENSG00000240050, SLC9D1, REST, RNU6-1, RAB35-AS1, ZFP14, STRN, ZNF641, TNFRSF12A, TWSG1-DT, GVQW3, CPLX1,
DAZAP1, MAP1A, TRIM62, DOLK, CDH24, SLF2, ACTN1, BTRC, THAP2, PCNT, SLC35E4, CCNY, GM2A, EEIG1, CEP57, ZBTB1, RNF145, MIR4515, ZBTB18, RAB35, CEP83, ENSG00000223669, AC002456.1, FGF5, RBFOX2,
MBOAT7, ENSG00000236008, PTGES2, ENSG00000272057, EPS8L2, GNAQ, GRHL1, GPX4, CAMSAP2, ZNF667-AS1, SFXN3, GPLD1, EZH2, SLCO4C1, ECI2, CREBRF, YAF2, RALA, MIR5684, DDX59-AS1, MOCS2-DT, CHMP4B, MINDY2-DT, TSPAN5, NT5DC3,
TSEN34, EHBP1L1, USP27X-DT, DCXR, EXD3, SLC48A1, KRCC1, VEGFA, FLOT1, ARF5, TMEM170B, SSBP3, SLC25A15, FBXW8, CRELD1, BRF1, RPS6KA5, TIMP1, UBAC2-AS1, ENSG00000229539, ENSG00000283143, ODC1, LIMS1, CCDC34, MBLAC2,
SNX33, TLNRD1, CISD3, TMEM91, FBRS, ARFGAP2, SLC25A6, NQO2-AS1, ZNF740, ENSG00000225138, FGF18, EIF4H, CCND1, CAMTA1, RAD52, NFATC1, PPFIA3, AKT1, EIPR1, C8G, FMNL3, TLE5, C21orf58, DENND1B, PPP2R5CP,
WDR44, SMG1P3, ENSG00000272273, MXRA7, BZW2, MED15, DLX2-DT, CCDC91, PDXK, LOC100130357, DAP3, GANAB, FZD2, DDI2, SNX4, TGFB1, TMBIM6, LMO4, AC108134.2, STAP2, DENND5B-AS1, KDM5C, SPOCD1, GID8, ITGB8,
PTPRE, PRR12, CUL1, LMTK2, EFEMP2, TMEM18-DT, AC011498.1, MIB2, DNPEP-AS1, CDYL-AS1, QSOX2, AL049796.1, SNX8, IRS2, TMEM158, CCND3, NUP43, TDRKH-AS1, ING2-DT, GTF2E2, HHEX, TGIF1, ARL3, ENSG00000279140, TM4SF19,
PPP3CB-AS1, CCNA1, CKB, BHLHE40, TTC39C, YWHAB, CHCT1, DNM1L, ITGB3, BTBD1, BZW1, SSX2IP, DMAC2L, GCSH, PRKAR1B-AS1, QTMAN, ENSG00000269038, IDUA, CASP2, RERE, ZSWIM6, FBXO45, DCUN1D2, ZMYM2, BMPR2,
COA7, MIR760, TLK1, ENSG00000260641, LMNTD2, VWA7, ASPSCR1, SETD3, FPGT-TNNI3K, SKI, FBXW11, AC010198.1, TENT5C, THUMPD3-AS1, HTATSF1, ENSG00000228323, ARPC4, KRT8, ALDH3A2, ZNF837, PARP6, DSTN, NANOS3, AHCYL2, LRRC8B,
VPS37B, TVP23C, HSP90AA1, SLC25A25, PKNOX1, ENSG00000272524, PALD1, AGFG2, BCL9, LOC101929609, MYADM, ENSG00000280194, MIR4710, GDPGP1, ATRN, CEBPB-AS1, RNH1, SNX30, MIR3181, CCSAP, HPRT1, PPIB, KMT5B, IFNGR2, EPHB6,
CABIN1, ENSG00000277782, HSDL1, AC020922.4, ENSG00000279799, NUP153, KDM7A-DT, CCDC57, EEF1AKMT3, PRXL2C, AL121906.1, EEF1A1, CNIH3, RHEB, FAM120AOS, LMNA, IP6K1, ENSG00000229715, GAPDH, MNT, AC008608.2, ATL1, FOXJ3, RPL7A, KCNIP2,
DAGLA, MAPK8, AL590666.3, HSD17B6, SCN8A, NOTCH1, EIF4E2, ENSG00000247735, ENSG00000254854, DTNB, RICTOR, TBKBP1, ACACA, FAM174C, WDR53, WDR48, CPSF1, KRI1, PTMA, PJA2, TMSB10, NRARP, CHD9, MICAL1, LINC01010,
PRPF39, SIRT1, CCDC42, SLC4A2, AL359710.1, ENSG00000269961, MAP4K5, SYP, HVCN1, PLOD1, DHX35, NOP56, GPC1, TLE4, NQO2, RIC1, MYCBP2, MPG, ATP5PD, NDUFV3, IMPDH2, USP9X, AP001363.2, NUP188, AC026202.3,
ENSG00000249141, MACF1, NIPSNAP1, FZD5, ENSG00000257327, SENP6, ENSG00000205534, ENSG00000240063, CDYL, UBE2Z, KLF2-DT, CDCA4, IFT88, IRF2, CDKN2B-AS1, RGCC, RBM39, SPTAN1, SLC41A2, LOC100506235, KBTBD3, ZC3H12D, ENSG00000279369, SRR, ZNF213,
PLAG1, GKAP1, MAPK1, ENSG00000258072, DNAAF9, BTBD6, MSL3, PRKD3, USP27X, IL13RA1, RBPJ, ORC4, PDPR2P, BRAF, USP38, ENSG00000273155, PIK3R1, PRPF39-DT, RBM26, THAP12, AL450992.1, ENSG00000217801, POU2F2, ORAI2, HEXD,
DNAJB6, PSMD2, AC093677.2, NEAT1, ACO1, DCAF7, TDRD3, RTF2, LOC124900275, PDLIM7, BICRA, COL7A1, TTLL12, LINC03100, MIDN, SMG6, ARMC2, REL-DT, ZCWPW1, H3-3A, CCDC106, N4BP3, STIM2, KEAP1, SMIM14,
AFF4-DT, ANKEF1, ENSG00000260782, RNF103-CHMP3, LHB, PPP1R18, RMND5A, NPAS1, GUK1, ULK3, ZNF654, RAB11A, CD99, RMC1, ZNF557, NXN, DENND5B, KLHL21, SPATA1, RNF103, ZFAND3, KCTD13, MATCAP1, ZNF584, SUN2,
UBE2Q2, ZNF446, ERO1A, NCOA2, DPF1, MAP3K14, CLIP2, TADA3, BFSP1, PTPN11, MLF2, CEP112, TOP6BL, ZDHHC17, ENSG00000253395, LACTB2-AS1, ATP5PF, C21orf91, PRPSAP1, ENSG00000257252, ELF4, ANP32A, GALNT7-DT, TRAPPC8, KATNAL2,
SCAF8, PTP4A2, KMT2C, NSD2, AL023803.3, AC021016.3, SKIL, FGD5-AS1, MPC1, ENSG00000259577, HIVEP1, ENTPD6, CLN6, CFD, ST3GAL5, FBXO11, ZBTB33, NAB1, KIF2A, MTCP1, ZNF786, KIFC3, RN7SL254P, ECI2-DT, HSPA8,
CEBPB, SPOPL, MHENCR, FUOM, NAB2, ZNF511, SH3BP1, OTUD4, PDZD8, NOAZFP, CHTF18, RBM27, PBX2, DCAF11, SYNGAP1, FANCB, ENSG00000226212, PABPC1, FBXO41, PRIM1, MRPL40, SLC7A2, ENSG00000231840, ENSG00000279407, CYP20A1,
GJA3, DNAJC27, SPRY2, POLD3, FAAP20, PPP1R3E, PTBP1, OTUD1, CTDSP1, NSUN2, BTG2, LRRC1, ENSG00000159216, ENSG00000236200, FBXO6, CLDND1, DIAPH1, TXNDC16, SLC66A2, ENSG00000245904, C6orf47, TTC3, CDK19, FOSL2, SH2B2,
ATP8B2, CALM1, ZSCAN5A, SH2D3C, SAMD11, RFX3, BAIAP2, QTGAL, FRAT2, CDK14, HIBADH, CERS2, SLC16A3, SNHG4, ADGRB2, DCAF6, FARS2, LOC101929270, CARNMT1, GDPD5, DGKD, NXT1, CPM, HADH, HSPA14,
ENSG00000278144, NINJ2-AS1, TRAM1, CREB5, PPP2R5C, MLLT10, ENSG00000280303, AL357314.1, ARFGAP3, ARRDC1, ATP9B, SSB, BCAR3, NR2C2, YY1AP1, FAM131B-AS2, IRF2BP2, TPT1, CASP9, AP3D1, FAM169BP, XPO6, CELSR1, VSIR, MICU1,
EGR1, GPR157, ITM2B, LAMP1, PLEKHA3, STAMBPL1, CDK17, FAM193A, AC073957.1, KPNA1, PHF7, USP3, DYRK2, REX1BD, BICDL1, SETX, STAU2, CHAF1B, ENSG00000257135, RIN3, GNB1, ABCD3, RABGAP1L, PKD1, SERGEF,
PRKD3-DT, FCHSD2, INPPL1, TBK1, ZCCHC24, POLG-DT, ADM2, SPSB1, APC2, MIB1, USP34-DT, LCOR, MBD5, WNK1, AMN1-AS1, MOSPD2, PAK4, PTGES2-DT, CIB1, CENPQ, SQLE, REL, METAP1, ENSG00000203709, AC006483.2,
SNAPC2, RBX1, RASSF7, COL6A4P1, APLP1, ERLIN1, LOC105371062, MEPCE, SH3RF1, SQLE-DT, SNX18, ZNF425, C9orf72, CPTP, NRL, ERGIC1, FAM168A, LRRIQ3, METTL21A, RASSF1-AS1, DENND4A, MAN1C1, ZFP62, CREBL2, AC105137.2,
IL6R, DPY19L1, RCAN3, USP38-DT, HIRA, KTN1, PICALM, NEMP1, ARL5A, ZNF213-AS1, AHNAK, NALT1, PPP1R13B-DT, AL158152.2, ELMO2, ACSL4, CEBPA, ENSG00000221990, LIMD2, AC022182.1, DUSP2, SYNPO, RRAGC, YBX3, PDHB,
NOXA1, CISTR, TMEM243, BAP1, ACTG1, CDC26, CIMAP1B, ENSG00000276087, CYP2U1, GALNT1, SWI5, NDUFV2, FAM76B, RBBP7, ENSG00000259753, SNORD12C, WBP4, ITGB1, BAIAP2-DT, LASP1, AMN1, GNB1-DT, ENSG00000232504, ENSG00000224418, LMBR1,
BCL3, POLM, P4HTM, MANF, MACIR, TNFSF14, ZNF48, ARHGAP25, NELFB, BNIP2, SLC36A4, NUP214, SGMS2, HECTD1, HMGN2, TOM1, AL136131.3, ENSG00000204060, RNF24, MELTF-AS1, SBNO2, BMP2K-DT, LINC01116, KDM7A, FAM47E,
B4GALT1, USP12, RBM26-AS1, GNG5, SNAI1, ZNF438, CHAMP1, LINC01117, ADAM15, ENSG00000169093, TMEM134, CBX2, ZSCAN5A-AS1, CD72, FARP2, ACADM, R3HDM2-DT, ENSG00000226419, TMCC1-DT, PSMD13, PIGX, SPATA20, TENT5C-DT, PLEKHO2, RAB7B,
CERCAM, GNG10, ATP1B1, RCN2, DEPDC5, CCSER2, NECAB3, GSDMA, PANK4, ENSG00000220804, SYNCRIP, LINC01144, ENSG00000228043, PIGP, STX17, AC013726.1, GSKIP, RNA5SP155, CENPW, CDC42SE1, ME1, MAP4K4, MTM1, SOS1, CLDN6,
RASGRP2, HEXIM1, CARD10, LINC01779, SFXN2, EBPL, GCC2-AS1, ARHGEF26, RPL6, BLMH, DNAJC7, GABPA, RNF170, CDKN2A, PIWIL4, SGK1, CMC4, YTHDF2, SNAP29, ACTL6A, DAP, ARPC4-TTLL3, TIMCC, PPP2R5A, ING5,
MRC2, ENSG00000238058, SMG1, ZC3H14, NUB1, MAN1A2, SLC12A2, DUSP5, AC005229.4, GSTA4, TMEM250, LRP3, ZBTB7A, SLC25A32, MCRIP2, GPAM, CYLD, TUBA1A, ACTN1-DT, ANKRD17-DT, AVPI1, PI4KA, LIPT2-AS1, LYRM9, ZNF280B,
CIRBP, CHIC2, PHETA1, USP25, TAF5L, NECTIN1, GTF2H5, PLEKHF2, RASSF8-AS1, HERC4, TDRKH, ENSG00000274760, MLST8, CEP131, RASSF8, SEC22C, CD164, LEMD1, ARFGEF2, EEPD1, KBTBD7, CAPN7, MPP1, RABGEF1, SACK1G,
ACTR10, RWDD3, STX11, ING2, DNAJC13, RN7SL521P, TRAF1, ENSG00000130703, MAP3K1, PDIA4, ENSG00000272562, SLC12A2-DT, KIAA1671, HIF1A, XPO1, ENSG00000267278, ZMIZ1-AS1, VASP, SATB2, MRGBP, IRF2-DT, SLC9A3-OT1, MAP3K20, SP4, ANKS6,
LMF1, ST6GALNAC6, MIA3, CNOT3, FDX1, ZNF488, DGKE, DCUN1D3, KTN1-AS1, STK24, ANGEL1, ENSG00000260519, NUDT3, RAD54L, ENSG00000283411, FAM228B, ERBIN, GCNT1, IREB2, WDFY2, BTG2-DT, TFE3, MMUT, CEP83-DT, URB2,
NEDD4L, ENSG00000260101, SELENOM, NFIB, UBXN1, PLAU, ENSG00000236269, RSRC1, RNF38, HOOK3, ERI2, TMEM117, GNPNAT1, ENSG00000260526, NISCH, ENSG00000270591, TCP11L2, PSIP1, MPC2, KLHDC2, E2F3, AKIRIN2, SARS1, GATAD2A, ARHGAP31-AS1,
POFUT4, RHBDF2, SH3TC1, CEBPA-DT, CRAMP1, DDX59, TMEM131, DBF4, CC2D1B, PRPF4, GOLGA2, ENSG00000259347, PRKAA1, KLHL5, EIF1B, ZC3H15, TXNL4A, UNC93B1, ENSG00000277830, ENSG00000267287, PKM, CXADR, SCO2, SHOX2, MED14,
ENSG00000266202, EPOR, RAB8A, HMGA1, ENSG00000260352, CMIP, BBC3, ENSG00000273331, POFUT1, ENSG00000133961, ENSG00000265257, AP2B1, PCGF5, TP53BP1, SLC2A1-DT, SLC35F2, AEBP2, RAB8B, TAF6L, SLC37A4, MAFF, AC120024.1, CACNA2D1, AP000547.3, PANK2,
RASAL2-AS1, DVL1, DENND1A, CDKN2C, KCNK5, F3, DLEU2, TTL, MOCS2, CCDC137P1, UBE3A, FIZ1, B3GALNT2, PRRC2B, ENSG00000255145, ZNF592, SMS, ENSG00000253669, UBE2I, BRD4, AC012150.1, SEMA3F, RPS6KA2, CUL3, KBTBD2,
AC134043.2, EPS15, EDEM1, ZNF511-PRAP1, TVP23C-CDRT4, PRKAG2, SRGAP1, MANEAL, C8orf33, RHOG, SRF, SP3, FPGT, PPARG, MED22, DYRK3, C17orf67, BRWD1, SLC38A10, LPIN2, PJVK, ZFAND3-DT, SERAC1, DYNC1I1, LIPT1,
EXOC6, CCNT1, HLCS, AL162231.2, GXYLT1, TFEB, NR3C1, DUSP22, LRRC27, SAMM50, AFG3L2, TJP2, TBC1D1, RC3H2, CENPN, CNIH3-AS2, TIMM21, RNF168, CHRAC1, ENSG00000259349, NAIF1, CPSF6, RNASET2, ORAI1, PPP1CA,
BTG1, PHLDA2, ENSG00000223478, PDZD7, KLF3, HPCAL1, MIR378D2HG, ITPRIP, ASXL2, NFYC, LINC01460, GLYCTK, AL138762.1, CORO1C, KLF16, TMEM50B, UBXN2A, N4BP2L1, RINL, RBFA, FNDC3A, SEH1L, HECTD2, DCXR-DT, NFE2L2,
CNOT4, MTDH, HS6ST1, SEPTIN7, LHX4, NFXL1, RAB20, GLUD1, SET, PPP1R13B, NCAPG2, KRAS, APH1B, ALAD, BICRA-AS2, ENSG00000271335, BCAP31, GTF2IRD2B, CMC2, ANKRD50, ZNF512B, FAR1, AC026458.2, PLSCR3, USP32,
STUB1, GFER, CERK, AGO2, CORO2A, AP1AR, PHF19, ETV3, BAZ1A-AS1, PLA2G15, ENSG00000282840, ZNF524, ZNRF3, ZNF480, EEF2KMT, ATP8A1, LOC124904544, PLEKHO1, SMPD1, GSTO1, RASAL2, LMAN1, ATP2A2, SLC1A4, FLJ38576,
ILRUN, ATP11B, NEK6, HEBP2, MICALL1, MIF4GD, FAM86FP, HDAC7, PER1, SEPTIN7-DT, ARHGAP12, LRRK2, ENSG00000215878, RNF19A, ELF1, CSRNP1, SF1, IGF2BP3, CASP3, CNDP2, RRAGC-DT, EEA1, PARD6B, PCMT1, KMT5C,
ITPK1, ARMH4, SRXN1, CSNK1E, SLC16A1, ARAP2, KDM5B, CAPRIN2, NR1D2, H6PD, CARM1, FRG1, LRRFIP1, CHCHD7, METTL25, TBC1D10C, BAIAP3, NKTR, MIR4674, PARK7, PRKRA, HNRNPL, TBC1D10A, LYL1, ANKRD17,
WDR1, TOP2B, ABHD3, DNAAF1, RNPEPL1, SIVA1, MIR142HG, DNAI4, NCR3LG1, RFTN1, AC064836.3, SERTAD2, ETS2, TUBA1C, STAT1, LIPT2, PDIA6, PHF13, HTT-AS, USP11, PMPCA, KCTD2, MOB3A, FHIP2A, ENSG00000170919,
SP1, RASSF5, GSK3B, C1orf220, ISG20L2, ZNF667, PTBP2, AC008738.1, NEUROG2-AS1, POLG, HSPG2, RAC1, COPRS, ENSG00000239911, ENSG00000255568, ENSG00000261595, AC011455.1, ENSG00000280987, AC132872.2, SLC25A10, CBX7, LINC01686, DGKQ, PGGHG, GPATCH8,
PFN4, ACADVL, CCNT2, NGFR, ENSG00000239985, MAD2L2, EFHC1, MIR3180-5, CDK6, GATAD2B, TPTEP1, PURB, CCNI, TPM4, ZNFX1, TCF7, ENSG00000271099, REV1, SH3GLB2, SMCO4, TRAF3, UGCG, ESYT2, MATN1-AS1, LPP-AS2,
LAMC1, TSLIG3C, PSMC2, ZBTB25, SLC35D4, PGK1, ZNF410, DRAM1, ENSG00000259826, AP006287.2, AC087623.2, AC007950.2, CHLSN, AFTPH, SLC23A2, STAU1, NUDT14, DONSON, YES1, CDK13, GGA1, TBC1D13, DEGS1, SLCO4A1, PKMYT1,
ABCD1, RPUSD1, PGM2, LYRM4, LOC730098, ZNF652-AS1, DPYD, MPO, LSM14B, FABP5P3, CATSPER1, KLF6, COX5A, APPBP2, DSTYK, FAF1, AASDHPPT, MALT1, FOXD1, FBXO15, RNF2, RXRA, THRAP3, DNAJC2, ITGA4,
TMEM123-DT, SPACA6, TUBGCP2, ENSG00000240429, BRCC3, ADAM17, CHSY1, RPS2P32, NREP, TMEM18, RBM38, HIC1, KLF10, PIAS2, SRD5A1, INTS11, SPTBN4, AC090360.1, PDP1, ANTKMT, RAB39A, HAX1, GADD45B, MBD6, DGLUCY,
TRIM37, TIGD1, DIDO1, CAND1, CDK9, NUDT4, MDK, QSER1, ENSG00000232912, STX4, LINC01703, SRSF5, RAD23B, IPO13, ENSG00000244627, TDRD7, ENO1-AS1, GRIFIN, UBE2J1, ABI2, ANKH, APPL1, KCNMB4, PGP, CCDC59,
METRNL, BZW1-AS1, TMC6, ECE1, PYCARD, ARFGEF3, B3GNT5, SMARCD2, USP42, ENTR1, ENSG00000271855, LINC02356, PHRF1, TPI1, SCAI, CCNK, ZC3H12A, CMTM7, SMAD3, PLCD1, SAMD8, CHST12, AP000894.4, SMURF1, SYTL1,
DHODH, ITGB1-DT, PDGFA, ABR, PODXL, ZNF341-AS1, MIER1, HDGFL2, TRG-AS1, AC092807.3, SLC25A40, MIR4479, EOGT, SMURF2, RCOR1, DNPEP, OGFOD3, ENSG00000124593, ODAD1, ENSG00000230641, ANKMY2, CDKN2AIP, AC012313.7, BRD2, PAQR8,
TMTC4, METTL25B, STRADA, CD83, KDM1A, TRIB1, BAG6, L2HGDH, ENSG00000269303, UPP1, MIF4GD-DT, PTBP3, MGRN1, LRFN4, USP34, ZYX, CCT6P3, DTD1, ENSG00000232104, STYX, PDHA1, STARD9, AC010271.2, AC026202.2, CAMSAP1,
IFT140, LMLN, KLF13, RNF187, USP28, LINC00327, GPR137C, ARID1B, AKT2, OSBPL1A, GCLM, IZUMO4, PCBD2, ENSG00000279673, TMCC1, ABHD6, ERN1, KCTD7, ARHGEF26-AS1, PLAGL2, ELK1, FBXL8, INTS10, MRPL55, TBCD,
SYDE2, RWDD3-DT, PDGFA-DT, MIR6821, INTS4, PTH2R, AC022364.1, INF2, SCARB2, ADRM1, PTGS1, ARRDC2, CLPX, GFI1, NR2F6, RASSF1, C19orf25, DRC9, AFF4, TRAM2, STK32C, PLIN3, TNIK, GSK3B-DT, DCAF13,
CSAD, PTMS, NOSIP, TUT7, PPHLN1, ATP2B1, GAREM1, HCP5, PRKAR1B, DNAJC21, POLR3G, APLP2, CLTC, FAM78A, RMP24, VARS1, TCFL5, SNHG7, LOC105370103, TUBB2A, TMEM123, TMEM87B, SPHK1, ZNF652, RAB11FIP4,
FAM120A, MBD2, NFKBIE, AL513211.1, BTG3-AS1, AL449423.1, HCG27, PPM1J, PUSL1, RABGAP1L-DT, UNC119B, ZFAS1, ALDH5A1, EXOC3, PLAUR, ADGRG6, SLC35B2, SVIP, STK35, ENSG00000215440, CACNA2D4, PXN, ZNF395, PRIMPOL, SETD5,
DSE, MFN2, MED9, GCLC, SMIM29, AL008635.1, SIRAL2, OLFM2, DMWD, ILRUN-AS1, CDNF, CNGA1, TRADD, CNP, DYNLL2-DT, TCF4, TRAM2-AS1, AC233992.3, S100A10, SMIM14-DT, SMARCD3, SACS, TWSG1, TRIM3, ST3GAL3,
AMER1, KLHL22, POLI, TXLNA, ATP6V0A2, PRRC2A, DNMT3B, SOCS5, MRPL51, HACE1, PACS1, ENSG00000244513, FJX1, DHRS13, NCAPD2, LYRM1, FRG1-DT, C1QL4, PTGES3, SMTN, FAM3C, SIRT3, MEGF8, FRS3, AKAP11,
HACD1, DNAJC27-AS1, ENTPD3-AS1, LUC7L3, NHERF2, PAK1, ARPC5L, OTUD5, PTGER2, PLEC, ZDHHC12, KLHL8, STUB1-DT, NSD3, SIAH2, ANKRD36, TSGA10, ENSG00000257622, CEMIP2, ENSG00000237753, SLC9A5, AC090115.1, VAPA, TRIOBP, ENSG00000254791,
PUS7, HADHA, NTNG2, SLC9A8, UBAC2, ENSG00000229947, SNX30-DT, ENSG00000249240, HNRNPAB, USP46-DT, ANLN, ENSG00000223401, MAD1L1, TFAM, TRIM44, HDAC5, ZNRF1, PLBD2, LYSMD3, RING1, CBFB, RCC2, DYRK3-AS1, YY1, MINDY2,
PBX3, FOXP1, PTPRA, ATAD2B, BMP2K, ENSG00000261431, FBXW5, ATP1A1, GSPT1
